GO term: 2-oxoadipate dehydrogenase activity
Species: Macaca mulatta
Database: Gene Ontology annotations
Description: Catalysis of the reaction: 2-oxoadipate + H+ + N(6)-[(R)-lipoyl]-L-lysyl-[dihydrolipoyllysine-residue succinyltransferase] = CO2 + N(6)-[(R)-S(8)-glutaryldihydrolipoyl]-L-lysyl-[dihydrolipoyllysine-residue succinyltransferase].
Identifier: GO:0160166
Parent terms: is a oxidoreductase activity, acting on the aldehyde or oxo group of donors, disulfide as acceptor
Aspect: molecular function
Evidence codes: IBA biological aspect of ancestor; IEA electronic annotation

Genes annotated directly (1):
- SEC61A2 (SEC61 translocon subunit alpha 2): enables, IBA; IEA
